# negative regulation of lysosome organization

Organism: Mus musculus
Source: Gene Ontology annotations
Aspect: biological process
Evidence codes: IEA electronic annotation; ISO sequence orthology; ISS sequence or structural similarity

Any process that stops, prevents or reduces the frequency, rate or extent of lysosome organization.

Genes annotated directly (4):
- Fnip1 (folliculin interacting protein 1): involved in, ISS; IEA; ISO
- Flcn (folliculin): involved in, IEA; ISO
- Becn1 (beclin 1, autophagy related): involved in, ISO; IEA
- Mtor (mechanistic target of rapamycin kinase): involved in, ISS; IEA; ISO

Identifier: GO:1905672
Synonyms: down regulation of lysosome organisation; down regulation of lysosome organization; down-regulation of lysosome organisation; down-regulation of lysosome organization; downregulation of lysosome organisation; downregulation of lysosome organization
Parent terms: is a negative regulation of organelle organization; is a regulation of lysosome organization
Regulates: negatively regulates lysosome organization
